# GDP-mannose hydrolase activity

Organism: Rattus norvegicus
Source: Gene Ontology annotations
Aspect: molecular function
Evidence codes: IBA biological aspect of ancestor

Catalysis of the reaction: GDP-mannose + H2O = GMP + mannose-1-phosphate.

Genes annotated directly (1):
- Nudt22 (nudix hydrolase 22): enables, IBA

Identifier: GO:0052751
Parent terms: is a pyrophosphatase activity
